# RPRD1B

Organism: Homo sapiens
Source: Enrichr library BioPlex 2017
Set type: proteins that physically interact with the named protein or belong to its complex
Resource: http://bioplex.hms.harvard.edu/

Genes (27):
- ACTL6A (actin like 6A)
- ASB6 (ankyrin repeat and SOCS box containing 6)
- CTDP1 (CTD phosphatase 1)
- FGB (fibrinogen beta chain)
- GPN1 (GPN-loop GTPase 1)
- GPN3 (GPN-loop GTPase 3)
- KLHL20 (kelch like family member 20)
- LMO2 (LIM domain only 2)
- POLR2A (RNA polymerase II subunit A)
- POLR2B (RNA polymerase II subunit B)
- POLR2C (RNA polymerase II subunit C)
- POLR2D (RNA polymerase II subunit D)
- POLR2E (RNA polymerase II, I and III subunit E)
- POLR2G (RNA polymerase II subunit G)
- POLR2I (RNA polymerase II subunit I)
- POLR2J (RNA polymerase II subunit J)
- POLR2L (RNA polymerase II, I and III subunit L)
- POLR2M (RNA polymerase II subunit M)
- RECQL5 (RecQ like helicase 5)
- RPAP2 (RNA polymerase II associated protein 2)
- RPRD1A (regulation of nuclear pre-mRNA domain containing 1A)
- RPRD2 (regulation of nuclear pre-mRNA domain containing 2)
- SLC25A41 (solute carrier family 25 member 41)
- SNRNP27 (small nuclear ribonucleoprotein U4/U6.U5 subunit 27)
- STRAP (serine/threonine kinase receptor associated protein)
- SUPT6H (SPT6 homolog, histone chaperone and transcription elongation factor)
- USP47 (ubiquitin specific peptidase 47)
